# FUT1

Organism: Homo sapiens
Source: miEAA, miRTarBase mature

microRNAs (46):
hsa-miR-10a-5p, hsa-miR-10b-5p, hsa-miR-122-3p, hsa-miR-1285-3p, hsa-miR-1288-5p, hsa-miR-1292-3p, hsa-miR-132-3p, hsa-miR-196a-3p, hsa-miR-3176, hsa-miR-3187-5p, hsa-miR-3190-5p, hsa-miR-339-5p, hsa-miR-3922-3p, hsa-miR-4252, hsa-miR-4421, hsa-miR-4648, hsa-miR-4654, hsa-miR-4683, hsa-miR-4725-5p, hsa-miR-4769-5p, hsa-miR-4793-3p, hsa-miR-508-5p, hsa-miR-5087, hsa-miR-514a-5p, hsa-miR-5189-5p,
hsa-miR-541-3p, hsa-miR-5692a, hsa-miR-5699-3p, hsa-miR-587, hsa-miR-6089, hsa-miR-612, hsa-miR-6134, hsa-miR-6512-3p, hsa-miR-654-5p, hsa-miR-661, hsa-miR-6720-5p, hsa-miR-6721-5p, hsa-miR-6735-3p, hsa-miR-6849-3p, hsa-miR-6860, hsa-miR-6888-5p, hsa-miR-766-3p, hsa-miR-7703, hsa-miR-8068, hsa-miR-8069, hsa-miR-939-3p
